# GOBP_C_X_C_CHEMOKINE_RECEPTOR_CXCR4_SIGNALING_PATHWAY

Organism: Mus musculus
Source: MSigDB 2026.2.Mm, GO biological process

C-X-C chemokine receptor CXCR4 signaling pathway

Members (7):
Entrep1, Wbp1l, Lyn, Trem2, Cxcr4, Itch, Cxcl12

Exact source: GO:0038159
